GO term: spermine synthase activity
Species: Saccharomyces cerevisiae S288C
Database: Gene Ontology annotations
Description: Catalysis of the reaction: S-adenosylmethioninamine + spermidine = 5'-methylthioadenosine + spermine.
Identifier: GO:0016768
Parent terms: is a transferase activity, transferring alkyl or aryl (other than methyl) groups
Aspect: molecular function
Evidence codes: IEA electronic annotation; IMP mutant phenotype; RCA reviewed computational analysis

Genes annotated directly (1):
- SPE4 (spermine synthase): enables, IMP PMID:9573363; IEA; RCA (part of spermine biosynthetic process; occurs in cytosol; has input S-adenosylmethioninaminium; has input spermidine(3+); has output hydron); RCA (part of polyamine biosynthetic process; occurs in cytosol; has input S-adenosylmethioninaminium; has input spermidine(3+); has output hydron); 1 more
